# Group A Streptococcal Infections

Organism: Homo sapiens
Source: DisGeNET, all sources
Class: Disease or Syndrome

Score below 0.1, mostly text-mined (8):
GSK3B DECR1 CXCL8 PLAT PLG TGFB1 TLR2 TNF

UMLS: C0554628
